phosphorylation (GO:0016310)
Caenorhabditis elegans, WormEnrichr library GO Biological Process AutoRIF

Set type: genes linked to the term through PubMed papers that mention both

Genes (21):
- aak-2 (5'-AMP-activated protein kinase catalytic subunit alpha-2)
- brc-1 (Breast cancer type 1 susceptibility protein homolog;RING-type E3 ubiquitin transferase BRCA1)
- brc-2 (DNA repair protein brc-2)
- daf-16 (Forkhead box protein O)
- efk-1 (Eukaryotic elongation factor 2 kinase)
- epg-2 (Ectopic P granules protein 2)
- gcs-1 (Glutamate--cysteine ligase)
- gst-4 (Glutathione S-transferase 4)
- gst-7 (putative glutathione S-transferase 7)
- gtbp-1 (Ras GTPase-activating protein-binding protein gtbp-1)
- laf-1 (ATP-dependent RNA helicase laf-1)
- let-502 (Rho-associated protein kinase let-502)
- lrk-1 (Leucine-rich repeat serine/threonine-protein kinase 1)
- mlc-4 (Myosin regulatory light chain)
- oxi-1 (Ubiquitin-protein ligase E3B)
- pgl-1 (Guanyl-specific ribonuclease pgl-1)
- prmt-1 (Protein arginine N-methyltransferase 1)
- rho-1 (Ras-like GTP-binding protein rhoA)
- sepa-1 (Protein sepa-1)
- skn-1 (BZIP domain-containing protein;Protein skinhead-1)
- Y82E9BR.3 (ATP synthase c subunit)
